Eumetazoa
Rattus norvegicus, miEAA, MirGeneDB node family precursor

microRNAs (8):
rno-mir-10a, rno-mir-99a, rno-mir-10b, rno-mir-125a, rno-mir-99b, rno-mir-125b-2, rno-mir-125b-1, rno-mir-100
